Organism: Xenopus tropicalis
Source: Gene Ontology annotations
Aspect: biological process
Evidence codes: IBA biological aspect of ancestor; IEA electronic annotation

Genes annotated directly (2):
- dtymk (deoxythymidylate kinase): acts upstream of or within, IEA | involved in, IBA
- cmpk2 (cytidine monophosphate (UMP-CMP) kinase 2, mitochondrial): involved in, IBA

GO term: dTDP biosynthetic process
The chemical reactions and pathways resulting in the formation of dTDP, deoxyribosylthymine diphosphate (2'-deoxyribosylthymine5'-diphosphate).
Identifier: GO:0006233
Synonyms: dTDP anabolism; dTDP biosynthesis; dTDP formation; dTDP synthesis
Parent terms: is a pyrimidine deoxyribonucleoside diphosphate biosynthetic process; is a pyrimidine deoxyribonucleotide biosynthetic process; is a dTDP metabolic process
